transcription elongation from RNA polymerase II promoter (GO:0006368)
Caenorhabditis elegans, WormEnrichr library Coexpression Predicted GO Biological Process 2018

Set type: genes predicted for the term from their co-expression with genes already linked to it

Genes (87):
ani-1, apr-1, ari-1.2, asd-1, bub-3, capg-1, capg-2, cdk-1, cdl-1, ced-9, crn-1, ctf-4, cya-1, cyb-1, cyk-4, ddx-17, dpy-28, drsh-1, dscc-1, dsh-2, efl-1, emb-5, ergo-1, flh-1, fzy-1,
gfi-3, gon-4, hcf-1, hcp-6, hda-3, hel-1, hlh-2, hsr-9, icp-1, isw-1, kle-2, knl-1, lex-1, lin-35, lin-53, lin-54, lin-65, mcm-10, mcm-4, mcm-7, mdf-2, mis-12, mrg-1, nasp-2, ndc-80,
npp-10, npp-19, npp-5, npp-8, nrde-3, panl-3, pcn-1, pig-1, plk-1, pola-1, pole-2, pri-1, rfc-3, rnr-1, rnr-2, rpa-1, rpa-2, rsp-6, scc-1, sdc-1, set-1, sftb-1, skp-1, snfc-5, sut-6,
swan-1, swsn-2.2, syf-3, T07F8.4, tba-1, tim-1, tlk-1, top-2, ung-1, wdr-5.1, xpo-1, zen-4
